Organism: Sus scrofa
Source: Gene Ontology annotations
Aspect: biological process
Evidence codes: IBA biological aspect of ancestor; IDA direct assay

Genes annotated directly (1):
- PTGR1 (prostaglandin reductase 1): involved in, IDA PMID:8394361; IBA

GO term: leukotriene B4 metabolic process
The chemical reactions and pathways involving leukotriene B4, a leukotriene composed of (6Z,8E,10E,14Z)-eicosatetraenoic acid having (5S)- and (12R)-hydroxy substituents.
Identifier: GO:0036102
Synonyms: LTB4 metabolism
Parent terms: is a long-chain fatty acid metabolic process; is a leukotriene metabolic process; is a fatty acid derivative metabolic process
